Adrenal Hyperplasia
Homo sapiens, Harmonizome dataset DisGeNET Gene-Disease Associations

Enlargement of the adrenal gland. (Human Phenotype Ontology, HP_0008221)

Link: https://www.disgenet.org/browser/0/1/0/C1621895
Set type: disease
Association: gene-disease associations curated from genetic association studies
Measurement: genetic association by data aggregation from genome-wide association and other genetic association studies

Genes (43):
CGB8, CYP17A1, AGTR1, POMC, PTH, NR3C1, CGB5, NR3C2, PRKACA, AIRE, CGA, CYP11B2, SULT2A1, PPIG, CYP2B6, CDH23, GIP, PRKAR1A, REN, SMUG1, CYP11B1, PDE8B, FLNB, CGB3, AMH,
USP8, KCNJ5, PDE11A, BCL2, WBP1L, MEN1, CYP21A2, PRKACB, COASY, LHCGR, CYP3A7, CYB5A, STAR, HSD3B2, GNAS, ARMC5, CACNA1D, TBC1D24
